iModulon: rpoE iModulon
Species: Salmonella enterica Typhimurium LT2
Database: iModulonDB, dataset core
Regulator: rpoE
Category: Uncharacterized
Overlap with the known regulon: precision 17%, recall 60%
Method: independent component analysis of an RNA expression compendium
Expression variance explained: 0.31%

Member genes:
- yabI (STM0105): putative DedA family membrane protein [Function unknown]
- htrA (STM0209): periplasmic serine protease Do, heat shock protein [Post-translational modification, protein turnover,and chaperones]
- ybfM (STM0687): putative outer membrane protein [Function unknown]
- ybfN (STM0688): putative lipoprotein [Cell wall/membrane/envelope biogenesis]
- ybhQ (STM0814): putative inner membrane protein [Function unknown]
- ompA (STM1070): putative membrane component hydrogenase [Cell wall/membrane/envelope biogenesis]
- STM1250: putative cytoplasmic protein
- STM1253: putative inner membrane protein [Energy production and conversion]
- STM1254: putative outer membrane lipoprotein [Cell wall/membrane/envelope biogenesis]
- slp (STM1819): putative outer membrane protein [Cell wall/membrane/envelope biogenesis]
- cutC (STM1907): copper homeostasis protein [Inorganic ion transport and metabolism]
- sixA (STM2387): phosphohistidine phosphatase [Signal transduction mechanisms]
- ddg (STM2401): cold shock-induced palmitoleoyl transferase [Cell wall/membrane/envelope biogenesis]
- yfeK (STM2438): putative periplasmic protein [Function unknown]
- yfeL (STM2439): putative membrane carboxypeptidase [Cell wall/membrane/envelope biogenesis]
- STM2447: putative outer membrane lipoprotein [Cell wall/membrane/envelope biogenesis]
- rseC (STM2637): regulator of sigma E (sigma 24) factor [Signal transduction mechanisms]
- rseB (STM2638): anti sigma E (sigma 24) factor, negative regulator [Signal transduction mechanisms]
- rseA (STM2639): anti sigma E (sigma 24) factor, negative regulator [Signal transduction mechanisms]
- rpoE (STM2640): sigma E (sigma 24) factor of RNA polymerase [Transcription]
- yfiO (STM2663): putative lipoprotein [Cell wall/membrane/envelope biogenesis]
- yggN (STM3107): putative periplasmic protein [Function unknown]
- ygiM (STM3203): putative SH3 domain protein [Signal transduction mechanisms]
- cca (STM3204): tRNA nucleotidyl transferase [Nucleotide transport and metabolism]
- fkpA (STM3453): FKBP-type peptidyl-prolyl cis-trans isomerase [Cell wall/membrane/envelope biogenesis]
- rpoH (STM3568): sigma H factor of RNA polymerase [Transcription]
- yhjJ (STM3613): putative Zn-dependent peptidase [Function unknown]
- yhjW (STM3635): putative membrane-associated metal-dependent hydrolase [Function unknown]
- yiaD (STM3645): putative outer membrane lipoprotein [Cell wall/membrane/envelope biogenesis]
- hfq (STM4361): host factor I for bacteriophage Q beta replication [Translation, ribosomal structure and biogenesis]
